crypt of Lieberkuhn of duodenum
Mus musculus, Alliance of Genome Resources curated wild-type expression

Identifier: EMAPA:37838
Parent terms: is a small intestine crypt of lieberkuhn; part of duodenum
Aspect: anatomical structure

Genes expressed here (2):
- Mmp7 (matrix metallopeptidase 7): (TS28, RNA in situ) PMID:7579699
- Sinhcaf (SIN3-HDAC complex associated factor): (TS28, immunohistochemistry) PMID:30070635
